Organism: Mus musculus
Source: Alliance of Genome Resources curated wild-type expression
Aspect: anatomical structure

Genes expressed here (178):
- Plxnb3: (TS27, RNA in situ) PMID:11683995
- Acp2: (TS28, RNA in situ) PMID:1506664
- Nr3c2 (nuclear receptor subfamily 3, group C, member 2): (TS28, immunohistochemistry) PMID:11338179; (TS27, immunohistochemistry) PMID:11338179
- Pnck: (TS28, RNA in situ) PMID:17056143
- Elmo1: (TS28, RNA in situ) PMID:31521773
- Kit: (TS28, RNA in situ) PMID:1811937
- Prkag2: (TS28, immunohistochemistry) PMID:10098881
- Serpinb6a: (TS28, RNA in situ) PMID:9875564; (TS27, RNA in situ) PMID:9875564
- Septin5: (TS28, immunohistochemistry) PMID:14614146
- Cadps2: (TS28, immunohistochemistry) PMID:16506193
- Htt: (TS28, RNA in situ) PMID:8528205
- Plxna3: (TS27, RNA in situ) PMID:11683995
- Apex1: (TS28, RNA in situ) PMID:7656403
- Mycbp2: (TS28, RNA in situ) PMID:12036515; (TS27, RNA in situ) PMID:12036515
- Ndn: (TS28, immunohistochemistry) PMID:1394972
- Sox4os: (TS27, RNA in situ) PMID:26802803
- Cdh18: (TS27, RNA in situ) PMID:22102170
- Ric8a: (TS28, knock-in reporter) PMID:12971991
- Dvl2: (TS28, RNA in situ) PMID:16487141
- Celsr3: (TS27, RNA in situ) PMID:16487141; (TS28, RNA in situ) PMID:11850187; 1 more
- Slc30a3: (TS28, RNA in situ) PMID:12401442
- Dscaml1: (TS28, RNA in situ) PMID:12051741
- Brpf1: (TS27, knock-in reporter) PMID:24646517
- Pitpnm1: (TS28, RNA in situ) PMID:12562526
- Jph4: (TS28, RNA in situ) PMID:14559359
- Dlg1: (TS28, RNA in situ) PMID:18618587
- Trpc4: (TS27, RNA in situ) PMID:17345099
- Men1: (TS28, immunohistochemistry) PMID:9824159
- Timeless: (TS27, immunohistochemistry) PMID:25448545; (TS28, immunohistochemistry) PMID:25448545
- Ncstn: (TS28, immunohistochemistry) PMID:18456655
- Tenm4: (TS28, RNA in situ) PMID:12915301
- Cadm3: (TS28, immunohistochemistry) PMID:15893517; (TS28, RNA in situ) PMID:15893517
- Plxna2 (plexin A2): (TS27, RNA in situ) PMID:11683995
- Wdr83: (TS28, immunohistochemistry) PMID:41381792
- St8sia2 (ST8 alpha-N-acetyl-neuraminide alpha-2,8-sialyltransferase 2): (TS28, RNA in situ) PMID:9231707; (TS27, RNA in situ) PMID:9231707
- Ppt1 (palmitoyl-protein thioesterase 1): (TS28, immunohistochemistry) PMID:10611498
- Ankrd6: (TS28, RNA in situ) PMID:12203740
- Sema6c: (TS28, immunohistochemistry) PMID:17029982; (TS28, RNA in situ) PMID:17029982
- Plppr5: (TS28, immunohistochemistry) PMID:35496908
- Abcf1: (TS28, knock-in reporter) PMID:28542262
- Dvl3: (TS28, RNA in situ) PMID:16487141
- Hspb8: (TS28, RNA in situ) PMID:22213583
- Sil1: (TS28, immunohistochemistry) PMID:16282978
- Maco1: (TS28, RNA in situ) PMID:15255972
- Pou6f1: (TS28, RNA in situ) PMID:8463278
- Anxa7 (annexin A7): (TS28, immunohistochemistry) PMID:15819996
- Hcn4: (TS28, immunohistochemistry) PMID:25761792; (TS27, immunohistochemistry) PMID:25761792
- Neurod1: (TS28, RNA in situ) PMID:8816493
- Extl3: (TS28, RNA in situ) PMID:15246697
- Tenm2 (teneurin transmembrane protein 2): (TS28, RNA in situ) PMID:12915301
- Tspan5: (TS27, RNA in situ) PMID:11472858
- Mapk10: (TS28, RNA in situ) PMID:8717339; (TS28, immunohistochemistry) PMID:8717339
- Cdh20: (TS27, RNA in situ) PMID:22102170
- Nfia: (TS28, immunohistochemistry) PMID:18335562
- Prickle1: (TS28, RNA in situ) PMID:16487141
- Cdh7: (TS27, RNA in situ) PMID:22102170
- Disc1: (TS28, immunohistochemistry) PMID:18620078
- Epha7: (TS28, RNA in situ) PMID:8541219
- Nefh (neurofilament, heavy polypeptide): (TS28, RNA in situ) PMID:7720210
- Srgap3: (TS28, RNA in situ) PMID:18343202
- Nefm (neurofilament, medium polypeptide): (TS28, RNA in situ) PMID:7720210
- Dyrk1a: (TS28, immunohistochemistry) PMID:9878567
- Slc17a5: (TS28, immunohistochemistry) PMID:16023578
- Bmp6: (TS28, RNA in situ) PMID:2481605; (TS28, immunohistochemistry) PMID:8421061
- Vangl1: (TS28, RNA in situ) PMID:16487141
- Cygb: (TS28, RNA in situ) PMID:16899760
- Cdh24: (TS27, RNA in situ) PMID:22102170
- Mef2d: (TS27, RNA in situ) PMID:8614558; (TS28, RNA in situ) PMID:8614558
- Smarca1: (TS28, RNA in situ) PMID:11359880
- Tmlhe (trimethyllysine hydroxylase, epsilon): (TS28, RNA in situ) PMID:17408883
- Vangl2: (TS28, RNA in situ) PMID:16487141
- Neurod2: (TS28, RNA in situ) PMID:8607837; (TS28, RNA in situ) PMID:8816493
- Hcn2: (TS27, immunohistochemistry) PMID:25761792; (TS28, immunohistochemistry) PMID:25761792
- Als2: (TS28, knock-in reporter) PMID:15686953
- Ikzf4: (TS28, RNA in situ) PMID:10218586
- Nanos1: (TS28, RNA in situ) PMID:12834871
- Mrtfa (myocardin related transcription factor A): (TS28, RNA in situ) PMID:16945101; (TS27, RNA in situ) PMID:16945101
- Meg3: (TS27, RNA in situ) PMID:16356785; (TS28, RNA in situ) PMID:16356785
- Efhc1: (TS28, immunohistochemistry) PMID:20015616
- Dact1: (TS28, knock-in reporter) PMID:24681206
- Cdh11: (TS27, RNA in situ) PMID:22102170
- Cplx2: (TS28, immunohistochemistry) PMID:7635198
- Grn (granulin): (TS28, immunohistochemistry) PMID:20737593; (TS28, knock-in reporter) PMID:20737593
- Cadps: (TS28, immunohistochemistry) PMID:16506193
- Gpr85: (TS28, RNA in situ) PMID:15018813
- Cbln1: (TS27, RNA in situ) PMID:16930405
- Dgkd: (TS28, RNA in situ) PMID:17357084
- Sh3gl2: (TS28, RNA in situ) PMID:10816441
- Prkaa1: (TS28, immunohistochemistry) PMID:10098881
- Coro1c: (TS28, immunohistochemistry) PMID:15813925
- Efhd2: (TS28, immunohistochemistry) PMID:25133820
- Psd3: (TS28, RNA in situ) PMID:16707115
- Parp1: (TS28, RNA in situ) PMID:18069692
- Hspa5: (TS28, immunohistochemistry) PMID:16282978
- Zfhx2: (TS28, RNA in situ) PMID:16257534; (TS28, immunohistochemistry) PMID:23300874
- Prickle2: (TS28, RNA in situ) PMID:16487141
- Sorl1: (TS28, RNA in situ) PMID:9726247; (TS28, RNA in situ) PMID:9510025
- Mecp2: (TS28, RNA in situ) PMID:15780747
- Rnf31: (TS28, RNA in situ) PMID:14678832
- Atxn1: (TS28, RNA in situ) PMID:8789437
- Zfhx2os: (TS28, RNA in situ) PMID:16257534
- Dscam: (TS28, RNA in situ) PMID:12051741
- Prmt8: (TS28, immunohistochemistry) PMID:19576965
- Lpar4: (TS27, immunohistochemistry) PMID:41411209; (TS28, immunohistochemistry) PMID:41411209
- Epha4: (TS28, RNA in situ) PMID:7609620
- Upf3b: (TS28, RNA in situ) PMID:23821644; (TS27, RNA in situ) PMID:23821644
- Trmt1l: (TS28, knock-in reporter) PMID:17198746; (TS27, knock-in reporter) PMID:17198746
- Cntn2: (TS27, immunohistochemistry) PMID:8089271
- Cdh9: (TS27, RNA in situ) PMID:22102170
- Prkag1: (TS28, immunohistochemistry) PMID:10098881
- Ina: (TS28, RNA in situ) PMID:7720210
- Pdpk1: (TS27, RNA in situ) PMID:12711546
- Prkaa2: (TS28, immunohistochemistry) PMID:10098881
- Ttc3: (TS28, RNA in situ) PMID:10473140
- Gjc2: (TS28, RNA in situ) PMID:11160382
- Prkab1: (TS28, immunohistochemistry) PMID:10098881
- Ntn4: (TS28, RNA in situ) PMID:10940631
- Gprin1: (TS28, RNA in situ) PMID:18729205
- Neurog3: (TS27, immunohistochemistry) PMID:20235092; (TS28, immunohistochemistry) PMID:20235092
- Dclk2 (doublecortin-like kinase 2): (TS27, RNA in situ) PMID:18075264
- Pitpnc1: (TS28, RNA in situ) PMID:12562526
- Adam33: (TS28, RNA in situ) PMID:11897009
- Zbtb20 (zinc finger and BTB domain containing 20): (TS28, immunohistochemistry) PMID:11744704
- Rbfox3: (TS28, immunohistochemistry) PMID:10098881; (TS28, immunohistochemistry) PMID:19576965
- Reln: (TS27, immunohistochemistry) PMID:9223338
- Septin1: (TS28, immunohistochemistry) PMID:32146512
- Tub: (TS28, RNA in situ) PMID:9700199
- Plxna4: (TS27, RNA in situ) PMID:11683995
- Sh3gl3: (TS28, RNA in situ) PMID:10816441
- Ddx3x: (TS28, RNA in situ) PMID:8948440
- Dvl1: (TS28, RNA in situ) PMID:16487141
- Cask: (TS28, immunohistochemistry) PMID:16374801
- Cdc45: (TS28, immunohistochemistry) PMID:14614146
- Lrfn2: (TS28, RNA in situ) PMID:16828986
- Parp9: (TS28, RNA in situ) PMID:18069692
- Jph3: (TS28, RNA in situ) PMID:14559359
- Camk1g (calcium/calmodulin-dependent protein kinase I gamma): (TS28, RNA in situ) PMID:17056143
- Elmod1: (TS28, RNA in situ) PMID:22558334
- Nav1: (TS28, RNA in situ) PMID:15797708
- Cul5: (TS28, immunohistochemistry) PMID:30269386
- Nefl: (TS27, RNA in situ) PMID:7720210; (TS28, RNA in situ) PMID:7720210
- Pcna: (TS28, immunohistochemistry) PMID:10891596; (TS28, RNA in situ) PMID:10891596
- Plxna1: (TS27, RNA in situ) PMID:11683995
- Pip4k2b: (TS28, RNA in situ) PMID:15018809
- Hcn1: (TS28, immunohistochemistry) PMID:25761792; (TS27, immunohistochemistry) PMID:25761792
- Pnpla6: (TS28, RNA in situ) PMID:10640712
- Gfap: (TS28, immunohistochemistry) PMID:8692820
- Rps6ka3: (TS27, RNA in situ) PMID:12711546
- Rcan1: (TS28, RNA in situ) PMID:11231093
- Celsr2: (TS28, RNA in situ) PMID:11850187
- Rnf7: (TS28, immunohistochemistry) PMID:30269386; (TS28, knock-in reporter) PMID:30269386
- Gdi1: (TS28, RNA in situ) PMID:7543319
- Cln5: (TS28, immunohistochemistry) PMID:15207259
- Lrfn5: (TS28, RNA in situ) PMID:16828986
- Tnk2: (TS28, RNA in situ) PMID:16052498; (TS28, immunohistochemistry) PMID:16052498
- Plxnb1: (TS27, RNA in situ) PMID:11683995
- Fkbp15: (TS28, RNA in situ) PMID:16756961
- Plagl1: (TS28, RNA in situ) PMID:11578877
- Slc1a2: (TS27, RNA in situ) PMID:8601800
- Pcdhga12 (protocadherin gamma subfamily A, 12): (TS28, RNA in situ) PMID:10403819
- Epha5: (TS27, knock-in reporter) PMID:19326470; (TS28, RNA in situ) PMID:19326470; 1 more
- Elmo2 (engulfment and cell motility 2): (TS28, RNA in situ) PMID:31521773
- Trim9: (TS28, RNA in situ) PMID:11960705
- Gpr155: (TS28, RNA in situ) PMID:20537985
- Atp6v1g1: (TS28, RNA in situ) PMID:12133826
- Ntrk3: (TS28, RNA in situ) PMID:8223273
- Ppfia1: (TS28, immunohistochemistry) PMID:21618221
- Pphln1: (TS28, knock-in reporter) PMID:19621438
- Chl1: (TS28, RNA in situ) PMID:10103075
- Lingo1: (TS28, immunohistochemistry) PMID:18186492
- Fzd3: (TS28, RNA in situ) PMID:16487141
- Tlcd4: (TS28, knock-in reporter) PMID:42087192
- Atp6v1g2 (ATPase, H+ transporting, lysosomal V1 subunit G2): (TS28, RNA in situ) PMID:12133826
- Eef2k: (TS28, RNA in situ) PMID:12213630; (TS27, RNA in situ) PMID:12213630
- Myt1l (myelin transcription factor 1-like): (TS28, immunohistochemistry) PMID:18186492
- Plxnb2: (TS27, RNA in situ) PMID:11683995
- Podxl: (TS28, RNA in situ) PMID:15661640
- Prkab2: (TS28, immunohistochemistry) PMID:10098881

Further genes annotated to more specific terms (119):
Acsl4 Adgrl1 Adgrl2 Adgrl3 Ank3 Aplp1 Arhgap15 Arhgap39 B3galt1 B4galt2 B4galt5 Bdnf Camk1 Camk1d Cbx5 Ccnd1 Ccnd2 Cd164 Cdh10 Cdh12 Cdh19 Cdh22 Cdh6 Cdh8 Cdnf
Chat Cilk1 Cln3 Cntn5 Cntnap5c Crybb2 Ctnnb1 Ctnnd2 Dab1 Dagla Dixdc1 Dner Dpysl2 Draxin Eml4 Epop Ern1 Fam3c Fibcd1 Flrt3 Flt3 Fzd9 Gad1 Gpr12 Hapln4
Herc2 Igsf21 Ikzf2 Inka2 Kcnip3 Kirrel1 Kirrel3 Kmt5b Kndc1 Lnx1 Lpar2 Lrrk2 Lrrtm1 Lrrtm2 Lrrtm4 Map2 Mapk1 Mapk3 Mapk8ip3 Mef2a Mpp4 Nme1 Npy1r Npy2r Npy5r
Nrp2 Nwd1 Nxf7 Ophn1 Pantr1 Pcdhb Pcdhb15 Pcdhb16 Pcdhb19 Pcdhb22 Pcdhb3 Pde11a Pdgfa Plp1 Pou2f2 Pou3f3 Ppp2r5b Prkar2a Prnp Prune1 Pvalb Rtn4r Rtn4rl1 Rtn4rl2 Scg5
Sebox Slc12a5 Slc17a7 Slc32a1 Slc8a1 Sox11 Sox4 Sst Sybu Syp Tcf12 Tenm1 Tenm3 Tnfrsf17 Tnfsf13 Tpp1 Trerf1 Trim2 Zfat

Structure: hippocampus pyramidal cell layer
Identifier: EMAPA:35409
Parent terms: is a hippocampus layer
Child terms with annotated genes: CA1 pyramidal cell layer (140); CA3 pyramidal cell layer (97); CA2 pyramidal cell layer (60)
